Organism: Homo sapiens
Source: Enrichr library Rummagene signatures
Set type: gene sets mined from supplementary tables of open-access papers
Resource: https://rummagene.com/

Labelled down (19):
- AHR (aryl hydrocarbon receptor)
- ARNT (aryl hydrocarbon receptor nuclear translocator)
- EGR3 (early growth response 3)
- EGR4 (early growth response 4)
- GATA2 (GATA binding protein 2)
- HMX1 (H6 family homeobox 1)
- MZF1 (myeloid zinc finger 1)
- PATZ1 (POZ/BTB and AT hook containing zinc finger 1)
- PAX3 (paired box 3)
- PAX5 (paired box 5)
- REPIN1 (replication initiator 1)
- REST (RE1 silencing transcription factor)
- RREB1 (ras responsive element binding protein 1)
- SP1 (Sp1 transcription factor)
- SPZ1 (spermatogenic leucine zipper 1)
- TCF3 (transcription factor 3)
- XBP1 (X-box binding protein 1)
- ZBTB6 (zinc finger and BTB domain containing 6)
- ZIC3 (Zic family zinc finger 3)

Set: PMC5335570-srep43598-s3.xls-DAVID TFBT DOWN 1 5-Term
Study: PMC5335570
